Transcription factor: CEBPZ (CCAAT enhancer binding protein zeta)
Species: Homo sapiens
Database: ChEA3 tissue library, circulatory
Content: genes co-expressed with the factor in samples of this tissue

Co-expressed genes (300):
NOP58, ESF1, DDX18, ARL13B, CCDC77, MTERF3, CHUK, LGALS2, ZNF143, DNAJC2, RPL23AP58, LSM3P3, IMMP1LP2, ZNF57, HLA-DRB2, IPO7P1, RP11-183C12.1, NAP1L4P1, TDP2, PDCD10, RP3-437C15.1, ZNF8-ERVK3-1, ALK, TNFRSF18, ZNF701,
RPL29P25, RHCE, RP3-323K23.3, APOC2, RP11-262M14.2, XXBAC-BCX105G6.12, GTF2IRD1P1, CDC42P6, RP11-490K7.4, ZNF14, ZNF165, PDCD1, NPM1P22, ZC3H15, CTSG, UBE2L4, MRPL37P1, OFD1, CRIP1P4, RP11-402J7.2, NSRP1P1, CLEC4A, TRGV2, AC090154.1, RP5-1053E7.2,
RP13-483F6.2, FRG1KP, RP11-162A23.5, TBCAP3, IPMKP1, PABPC1P3, AL353898.1, RP11-502F1.2, RP11-577H5.1, RP11-497K15.1, TRAV12-3, GLMN, RP11-439K3.4, RP11-249C24.12, RP11-178C3.6, RPL38P4, KBTBD8, AL138479.3, TIGIT, ZNF101P2, SYF2, SH2D1A, OTOG, FAM209B, AF277315.13,
CH17-262O2.2, RIOK1, AC073551.1, RP11-454H13.1, SMPD4P1, ELOCP32, PRMT9, HPGDS, UBBP3, RP11-206L10.8, RP3-403A15.1, HSD17B7P2, CTD-3141N22.1, APOOP5, RP11-259P15.1, PRKCQ, NPIPA3, AC010150.1, CTD-2651B20.5, RP11-767N6.2, ABCG5, RAC1P1, HIF1AP1, RP11-328L11.1, ATP13A5,
GPR171, RAD1P2, RP11-270C12.3, CLECL1, EEF1A1P39, EIF1P4, RP11-307O1.1, AC208162.1, AC225828.1, AC254847.1, ADGRG4, EIF1P5, RP11-108B14.4, TRAV26-1, OR5K2, TAGAP, RP11-537I16.2, IL27, AC011816.1, TRAJ26, SUMO1P1, TRAV13-1, RP11-161H23.8, TRBV14, HPCAL4,
TSPAN32, AC254995.1, RP11-829H16.5, CTD-2017D15.1, TRAJ53, RFPL2, CD1C, OR8S1, CCNT2P1, CXorf65, RP11-77K12.7, HSPE1P18, DDX10P1, AC087651.2, AC104843.4, RPL30P1, CTLA4, UGT2B15, PABPC1P5, RP11-640N20.1, KRASP1, CYP2F1, EID3, KB-1410C5.4, OFD1P13Y,
ARSF, FAM153A, TRGV3, MYL11, FLACC1, SLF1, CYCSP55, FAAH2, ABHD17AP3, S100A8, H2BW1, DYNLL1P6, RP11-496H1.1, RP11-478C6.4, CYP2D7, RP11-164N20.2, FPR2, FAM133B, RPS8P6, RP11-344N17.11, P2RX3, RP11-122C5.2, FXYD7, CTB-88F18.3, CELA2A,
NIPA2P2, LRRFIP1P1, RP4-612B18.3, CCL15, PPIAP20, AMZ2P2, RP11-175I6.1, NAMPTP1, RP11-187E13.3, RP11-30K9.7, RP11-216N21.1, ALG10, PAX3, CASP16P, AC006445.6, RP11-356M17.1, RPL7AP12, RPS29P13, RP11-112N19.1, RP11-294O2.1, RP11-451M19.2, RP11-490D19.8, TOPORS, NDUFB4P9, CCT4P2,
CTA-242H14.1, RP11-753C18.8, SLC6A11, PPIL4, RPL12P30, RP13-228J13.6, NPM1P42, MIA2, RPL5P20, TMPRSS11BNL, FCER1A, CRIP1P2, RP11-91I11.1, DSG3, LPAL2, RPF1, OR10AE3P, RP11-290D2.5, CYCSP46, TMEM210, MRPS21P3, IMMP1L, AKR1C7P, CCL19, RPL21P107,
CXCR3, MRPS31P4, PTPN6, RP11-23J18.1, HSBP1P2, MICOS10P2, KRTCAP3, RP11-504P24.5, RP4-539M6.18, SGPP2, AL355480.3, RP4-736I12.1, AF165138.7, BAZ1A, RP11-511B7.1, RP11-686D22.6, RP11-654E17.2, CCT6A3P, IGDCC3, AC105052.1, SNX31, TRAF6P1, RP11-25H11.1, RP3-481F12.1, RP11-666A8.11,
RP11-569A2.2, RSBN1L, DDO, SEPTIN7P3, RP11-144C15.1, SIRPB3P, THUMPD2, USP9YP3, H2BW2, RPL12P10, ANGPT4, RPL21P40, RP11-209A2.1, RP11-631M6.2, RP3-399J4.2, RP11-90H3.2, COX7CP1, AC079834.1, RP11-104C4.6, FGF21, NPM1P2, HMGB1P18, SNRPGP1, AMD1, AC006445.7,
HLA-DRB8, RPS26P34, GZMM, RP11-457K10.2, TRPM2, FMO4, RP11-364B6.2, DDX20, TRGV10, HNRNPA1P3, CTB-31N19.4, ZNF257, RP11-77O7.1, TIMM17BP1, COX4I1P2, TBX21, SIRT1, MISFA, ELF1, OR1J1, SLTM, MPHOSPH10, QNG1, PINLYP, AC096649.1
